Phenotype: Decreased circulating iron concentration
Species: Homo sapiens
Database: Human Phenotype Ontology gene annotations
Description: The concentration of iron cation in the blood circulation is below the lower limit of normal.
Identifier: HP:0040303
Synonyms: Decreased iron cation concentration; Decreased iron cation level; Decreased iron cation level in blood; Decreased serum iron; Hypoferremia; Low serum iron
Parent terms: is a Abnormal circulating iron concentration

Genes with this phenotype in their diseases (8):
- CARD9 (caspase recruitment domain family member 9): predisposition to invasive fungal disease due to CARD9 deficiency (OMIM:212050, 10/14)
- COL7A1 (collagen type VII alpha 1 chain): Autosomal recessive generalized dystrophic epidermolysis bullosa, intermediate form (ORPHA:89842, frequent)
- CP (ceruloplasmin): aceruloplasminemia (OMIM:604290); Aceruloplasminemia (ORPHA:48818, frequent)
- FOXP1 (forkhead box P1): FOXP1 Syndrome (ORPHA:391372, occasional)
- PIGA (phosphatidylinositol glycan anchor biosynthesis class A): Paroxysmal nocturnal hemoglobinuria (ORPHA:447, frequent)
- SKIC2 (SKI2 subunit of superkiller complex): trichohepatoenteric syndrome 2 (OMIM:614602, 1/1)
- TMPRSS6 (transmembrane serine protease 6): IRIDA syndrome (ORPHA:209981, frequent)
- TRNT1 (tRNA nucleotidyl transferase 1): retinitis pigmentosa and erythrocytic microcytosis (OMIM:616959)
